Organism: Homo sapiens
Source: Probes & Drugs

Targets (9):
- CSNK2A1 (casein kinase 2 alpha 1): biochemical pActivity 6.42; cellular pActivity 7.4
- CSNK2A2 (casein kinase 2 alpha 2): biochemical pActivity 6.52
- CSNK2A3 (casein kinase 2 alpha 3): biochemical pActivity 6.03
- CSNK2B (casein kinase 2 beta): biochemical pActivity 7.12
- DYRK1A (dual specificity tyrosine phosphorylation regulated kinase 1A): biochemical pActivity 5.68
- KMT2A (lysine methyltransferase 2A): biochemical pActivity 4.4
- MEN1 (menin 1): biochemical pActivity 4.4
- NQO2 (N-ribosyldihydronicotinamide:quinone dehydrogenase 2): biochemical pActivity 7.42
- RORC (RAR related orphan receptor C): biochemical pActivity 4.6

Compound: TBBz
